Phenotype: embryonic/larval tendon cell
Species: Drosophila melanogaster
Database: FlyBase phenotype annotations (phenotypic class, or the anatomical structure affected)
Description: Tendon cell of the late embryo or larva (Volk, 1999). It connects one end of a somatic muscle to the exoskeleton (Volk, 1999).
Identifier: FBbt:00058021
Synonyms: larval epidermal tendon-like cell; larval muscle attachment cell
Parent terms: is a tendon cell; is a ectodermal derivative; is a embryonic/larval epidermal cell; part of larval somatic muscle

Genes whose perturbation gives this phenotype (1):
- form3 (formin 3): form3<MI08774-GFSTF.2> (larval stage) PMID:40084430
